# Alport syndrome 3B

Organism: Mus musculus
Source: Alliance of Genome Resources disease annotations
Evidence codes: IEA electronic annotation

An Alport syndrome that is characterized by glomerular basement membrane abnormalities and that has material basis in homozygous or compound heterozygous mutation in the COL4A3 gene on chromosome 2q36. Sensorineural hearing loss and ocular manifestations may be present.

Associated genes (1):
- Col4a3 (collagen, type IV, alpha 3): implicated via orthology, IEA based on COL4A3 (Hsa)

Identifier: DOID:0051080
Synonyms: Alport syndrome 3B, autosomal recessive; ATS3B
Parent terms: is a autosomal recessive disease; is a Alport syndrome
